Organism: Schizosaccharomyces pombe
Source: Gene Ontology annotations
Aspect: biological process
Evidence codes: IEA electronic annotation

Genes annotated directly (1):
- hem12 (uroporphyrinogen decarboxylase Hem12): involved in, IEA

Further genes annotated to more specific terms (19):
- SPOM_SPAC4G8.08 (mitochondrial iron ion transporter)
- hem1 (5-aminolevulinate synthase)
- hem13 (coproporphyrinogen III oxidase)
- hem14 (protoporphyrinogen oxidase)
- cox10 (protoheme IX farnesyltransferase)
- hem15 (ferrochelatase Hem15)
- fxn1 (frataxin)
- hem25 (glycine transporter Hem25)
- hem2 (porphobilinogen synthase Hem2)
- hem4 (uroporphyrinogen-III synthase Ups)
- SPOM_SPAP14E8.05C (uncharacterized protein)
- ymc1 (transporter Ymc1)
- met1 (uroporphyrin methyltransferase)
- etp1 (monooxygenase-ferredoxin fusion protein)
- hem3 (hydroxymethylbilane synthase)
- aim19 (protein aim19)
- met8 (siroheme synthase)
- tsp0 (tspO-like protein)
- mrs3 (mitochondrial iron ion transporter)

GO term: porphyrin-containing compound metabolic process
The chemical reactions and pathways involving any member of a large group of derivatives or analogs of porphyrin. Porphyrins consists of a ring of four pyrrole nuclei linked each to the next at their alpha positions through a methine group.
Identifier: GO:0006778
Parent terms: is a tetrapyrrole metabolic process
Child terms with annotated genes: porphyrin-containing compound biosynthetic process (20); heme metabolic process (20); uroporphyrinogen III metabolic process (1)
